# mast cell differentiation

Organism: Homo sapiens
Source: Gene Ontology annotations
Aspect: biological process
Evidence codes: IEA electronic annotation; ISS sequence or structural similarity; TAS traceable author statement

The process in which a relatively unspecialized myeloid precursor cell acquires the specialized features of a mast cell. A mast cell is a cell that is found in almost all tissues containing numerous basophilic granules and capable of releasing large amounts of histamine and heparin upon activation.

Genes annotated directly (2):
- KIT (KIT proto-oncogene, receptor tyrosine kinase): involved in, TAS PMID:16129412; ISS; IEA
- PIK3CD (phosphatidylinositol-4,5-bisphosphate 3-kinase catalytic subunit delta): involved in, TAS PMID:20940048

Identifier: GO:0060374
Parent terms: is a myeloid leukocyte differentiation
